Organism: Rattus norvegicus
Source: Gene Ontology annotations
Aspect: biological process
Evidence codes: IDA direct assay; IEA electronic annotation; IMP mutant phenotype; ISO sequence orthology; ISS sequence or structural similarity

Genes annotated directly (4):
- Ptn (pleiotrophin): involved in, IDA PMID:9753126
- Il6 (interleukin 6): involved in, IMP PMID:27108485
- Il1rn (interleukin 1 receptor antagonist): involved in, IDA PMID:20554014
- Bnip3 (BCL2 interacting protein 3): involved in, ISS; IEA; ISO

Further genes annotated to more specific terms (13):
Adcy10, Arl6ip5, Bax, Bnip3l, Mapt, Mir320a, Mtch2, Pip5kl1, Pmaip1, Prkce, Rnf122, Slc25a27, Trpv1

GO term: negative regulation of membrane potential
Any process that stops, prevents, or reduces the frequency, rate or extent of establishment or extent of a membrane potential, the electric potential existing across any membrane arising from charges in the membrane itself and from the charges present in the media on either side of the membrane.
Identifier: GO:0045837
Synonyms: down regulation of membrane potential; down-regulation of membrane potential; downregulation of membrane potential; reduction of membrane potential
Parent terms: is a regulation of membrane potential
Child terms with annotated genes: negative regulation of mitochondrial membrane potential (14)
